# pre-mRNA 5'-splice site binding

Organism: Macaca mulatta
Source: Gene Ontology annotations
Aspect: molecular function
Evidence codes: IBA biological aspect of ancestor; IEA electronic annotation

Binding to a pre-mRNA 5' splice site sequence.

Genes annotated directly (2):
- PRPF39 (pre-mRNA processing factor 39): contributes to, IBA
- SNRPC (small nuclear ribonucleoprotein polypeptide C): enables, IEA

Identifier: GO:0030627
Synonyms: pre-mRNA 5' splice site binding
Parent terms: is a pre-mRNA binding
